GO term: positive regulation of phospholipid transport
Species: Mus musculus
Database: Gene Ontology annotations
Description: Any process that activates or increases the frequency, rate or extent of phospholipid transport.
Identifier: GO:2001140
Parent terms: is a positive regulation of lipid transport; is a regulation of phospholipid transport
Regulates: positively regulates phospholipid transport
Child terms with annotated genes: positive regulation of phospholipid translocation (6); positive regulation of phospholipid efflux (4)
Aspect: biological process
Evidence codes: IEA electronic annotation; IMP mutant phenotype; ISO sequence orthology; ISS sequence or structural similarity

Genes annotated directly (3):
- Dbi (diazepam binding inhibitor): involved in, ISO
- Pitpnm2 (phosphatidylinositol transfer protein, membrane-associated 2): involved in, ISO
- Prap1 (proline-rich acidic protein 1): involved in, IMP PMID:33168624

Genes annotated directly: involved in, ISS; IEA; ISO (4):
Abca3, Abcb4, Prelid1, Triap1

Further genes annotated to more specific terms (8):
Xrcc4, Apoa1, Apoe, Atp8a2, Fasl, Cdc50a, Atp8a1, Abca7
